Organism: Homo sapiens
Source: Harmonizome dataset CTD Gene-Chemical Interactions
Set type: chemical
Association: gene-chemical associations by manual literature curation
Measurement: association by literature curation

Genes (22):
A2M AMY1A APOA1 B2M CP CST4 DMBT1 ELANE GC LACRT LCN1 LCN2 LTF LYZ MSMB MUC5B PIP S100A7 S100A9 SCGB1D1 SCGB2A1 ZG16B

Gene list: potassium persulfate
Link: http://ctdbase.org/detail.go?type=chem&acc=C009007
